extrinsic component of matrix side of mitochondrial inner membrane
Schizosaccharomyces pombe, Gene Ontology annotations

The component of the matrix side of the mitochondrial inner membrane consisting of gene products and protein complexes that are loosely bound to one of its surfaces, but not integrated into the hydrophobic region.

Identifier: GO:0099616
Parent terms: is a extrinsic component of mitochondrial inner membrane; part of matrix side of mitochondrial inner membrane
Aspect: cellular component
Evidence codes: IC inferred by curator; ISO sequence orthology

Genes annotated directly (4):
- coq7 (ubiquinone biosynthesis protein Coq7): is active in, IC
- coq8 (protein kinase COQ8): is active in, ISO
- pet117 (Pet117 cytochrome c oxidase assemby protein): is active in, ISO
- ppr4 (translation regulator Ppr4): is active in, ISO
